# PMC8052288-mmc4.xlsx-PAF DREAM Targets H1792-Unnamed 1 KCNIP3

Organism: Homo sapiens
Source: Enrichr library Rummagene transcription factors
Set type: gene sets mined from supplementary tables of open-access papers
Resource: https://rummagene.com/

Genes (426):
AARS1, ABCB10, ABCE1, ABHD2, AGPAT5, AHCTF1, AHI1, ALG10, ALG10B, ALMS1, ANAPC1, ANKRD17, ANLN, ANP32E, APOBEC3B, APOBEC3D, APOBEC3F, APOBEC3G, APOBEC3H, ARHGAP11A, ARID2, ARL13B, ARL6IP1, ARRDC3, ASF1B,
ASPM, ATAD2, ATAD5, ATF2, ATF4, ATF7IP, AURKA, AURKB, BARD1, BCLAF1, BIRC5, BIRC6, BLM, BRCA1, BRCA2, BRIP1, BRIX1, BUB1, BUB1B, BUB3, CAND1, CASP8AP2, CBX3, CBX5, CCDC14,
CCDC15, CCDC150, CCDC18, CCDC77, CCNA2, CCNB1, CCNB2, CCNF, CDC20, CDC25A, CDC25C, CDC45, CDC6, CDC7, CDCA2, CDCA3, CDCA5, CDCA7, CDCA8, CDK1, CDKN3, CENPA, CENPE, CENPF, CENPK,
CENPL, CENPN, CENPO, CENPQ, CENPW, CEP135, CEP152, CEP192, CEP55, CEP57, CEP57L1, CEP78, CEP97, CHAF1A, CHEK1, CIT, CKAP2, CKAP2L, CKAP5, CKLF, CKS2, CLSPN, CNOT1, CPAP, CSE1L,
CTDSPL2, CWC27, DARS2, DBF4, DBP, DCK, DCLRE1A, DCLRE1C, DCP2, DDX10, DDX21, DDX46, DEK, DEPDC1, DEPDC1B, DHFR, DHFR2, DHX15, DIAPH3, DLGAP5, DNA2, DNAJC9, DSCC1, DSN1, DTL,
DZIP3, E2F1, E2F2, E2F7, E2F8, ECT2, EFHC1, EHBP1, EIF3A, EIF4E, EME1, ERCC6L, ERI1, ESCO2, ESPL1, EXO1, EXOSC9, EZH2, FAM111A, FAM161A, FAM76B, FANCA, FANCB, FANCD2, FANCI,
FANCM, FAR1, FBXO5, FEN1, FIGN, FIGNL1, FOXM1, G2E3, GAS2L3, GEN1, GINS1, GINS2, GINS3, GINS4, GMNN, GPD2, GPR137C, GPR19, GPSM2, GSTCD, GTPBP2, GTSE1, HAT1, HAUS3, HAUS6,
HEATR1, HELLS, HJURP, HLTF, HMGB1, HMGB2, HMGB3, HMMR, HNRNPA2B1, HNRNPH1, HNRNPR, HROB, HSP90AA1, HSP90AA4P, IFT80, INCENP, IPO11, IQGAP3, JUND, KCTD9, KIF11, KIF14, KIF15, KIF18A, KIF18B,
KIF20A, KIF20B, KIF22, KIF24, KIF2A, KIF2C, KIF4A, KIF4B, KIFC1, KNTC1, KPNA2, KPNA3, LBR, LDLR, LIN54, LIN9, LMNB1, LRR1, LRRCC1, MAD2L1, MASTL, MCM10, MCM3, MCM4, MCM5,
MCM6, MCM8, MELK, METTL4, MIS18A, MIS18BP1, MKI67, MMS22L, MND1, MNS1, MPHOSPH9, MSH2, MSH3, MSH6, MTBP, MTF2, MYBL1, MYBL2, NAA15, NAPEPLD, NASP, NCAPD2, NCAPD3, NCAPG, NCAPG2,
NCAPH, NCBP1, NDC80, NEDD1, NEIL3, NEK2, NIPBL, NOC3L, NOP58, NPAT, NRGN, NUCKS1, NUF2, NUFIP2, NUP107, NUP153, NUP155, NUP160, NUP205, NUP35, NUP43, NUP50, NUSAP1, OBI1, OIP5,
OPA1, ORC1, ORC2, ORC3, ORC6, PALB2, PBK, PBRM1, PCNA, PCNT, PDS5B, PEX3, PHTF2, PIF1, PIGA, PKMYT1, PLK1, PLK4, PNN, POC5, POLA1, POLD3, POLE2, POLQ, POLR1F,
POU2F1, PPAT, PRC1, PRIM1, PRIM2, PRKAA1, PRKDC, PRR11, PSIP1, PSMC3IP, PTBP2, R3HDM1, RACGAP1, RAD18, RAD21, RAD51, RAD51AP1, RAD54B, RAD54L, RAPGEF6, RBL1, RDX, RECQL4, RFC1, RFC3,
RFC4, RFC5, RFWD3, RIF1, RMI1, RMI2, RNPC3, RRM1, RRM2, RSRC1, RTKN2, RTTN, SACK1D, SASS6, SAXO6, SCLT1, SENP1, SHCBP1, SKA1, SKA3, SKP2, SLC1A4, SLC25A36, SLC38A1, SMARCA5,
SMC1A, SMC2, SMC3, SMC4, SMC5, SMC6, SMCHD1, SP4, SPAG5, SPAG9, SPC24, SPC25, SRSF1, SRSF10, SRSF2, SRSF7, STAG1, STIL, STK17B, STMN1, SUPT16H, SUV39H2, SUZ12, SYNCRIP, TACC3,
TAF1A, TAF5, TCERG1, TCF19, THOC1, TIPIN, TK1, TMPO, TOP2A, TOPBP1, TOR1AIP1, TPX2, TRIM37, TRIM59, TRIP13, TROAP, TTF1, TTF2, TTK, TUBD1, UACA, UBE2C, UBE2T, UBR7, UCHL5,
USP1, USP37, USP53, UTP15, VRK1, WDHD1, WDR62, WDR76, WEE1, WRN, XRCC2, XRCC4, ZMYM1, ZNF107, ZNF146, ZNF208, ZNF24, ZNF367, ZNF518A, ZNF729, ZNF91, ZNF99, ZRANB3, ZW10, ZWILCH,
ZWINT

Study: PMC8052288
